prechordal plate
Danio rerio, FishEnrichr library Phenotype GeneRIF Predicted zscore

Set type: genes predicted for the term from their co-expression with genes already linked to it

Genes (101):
ajuba, akap12b, akt2, alcamb, amotl2a, apela, aplnrb, arf1, bmp2b, bms1, ccnd1, cdc6, cdt1, cdx4, cers2b, chd7, crabp2b, csad, ctcf, ctnna1, ctnnb2, cxadr, cyp26a1, ddx39ab, dld,
dvl2, efnb2b, elavl1a, ephb4b, esco2, etv4, etv5b, fbl, fgf3, fgf8a, fgfr1a, foxa3, foxd3, foxi1, fzd7a, fzd7b, gata5, gata6, gfpt1, gpc4, gsc, gspt1l, has2, hcfc1a, hdac1,
heatr1, her1, id1, ism1, itga5, krt8, lama1, lamb1a, lft1, lft2, metap2b, mttp, ncaph, nog1, noto, nucleolin, panx1a, pard6gb, plxnb2a.1, pou5f3, rac1a, racgap1, rad21a, rarab, rbmx,
ror2, ruvbl2, ryk, sae1, sall4, sfrp1a, slc43a1a, smad5, smarca4a, smarcc1a, smo, snai1a, snu13b, sox32, ssrp1a, sulf1, tbx16, tbxta, tdgf1, tnpo2a, vangl2, vrtn, wnt11, wnt5b, yap1,
ybx1
